Gene set: ISTMES1
Species: Homo sapiens
Database: Harmonizome dataset CCLE Cell Line Gene Expression Profiles
Description: disease: mesothelioma (Cell Line Ontology, CLO_0006972)
Set type: cell line
Association: gene-cell line associations by differential expression of gene across cell lines
Measurement: gene expression by microarray

High expression (237):
NEBL, ARSI, BDKRB1, PRPS1, SARM1, BNC1, ATP2C1, LACTB, SEPTIN4, STAM, TBCE, UQCR11, ECI2, EHD1, CRB2, PLXDC1, ESYT3, LINC02901, MAP3K14, FAM53A, OXTR, MRGPRF, GADD45B, RAD18, UBTD1,
ASAP1, RHEB, FPR1, ATG2B, DSTN, CTAGE1, MCOLN1, WNT2B, NPPB, HCN4, PACS2, TRAV17, DRAM1, ABI2, TECPR2, LOC643085, ADAM33, AQP11, ZNF674, IQCK, LOC100130856, VIT, CADM3, TMEM151A, CDC16,
LINC00299, LINC00304, DYNC1H1, CCDC85A, LAMTOR3, SMPD3, GABRA5, MGARP, ROR1, MOK, PRPS1L1, SAYSD1, CDH4, FSTL3, DDX20, CCT5, FZD2, ASAP1-IT1, CAND2, ANKRD37, ZNF80, AMPH, ZNF319, LOC100506929, LOC339298,
DVL3, MLLT1, WWC2, ABI3BP, LMO4, DCTD, ACOT9, KCNC4, CAMK2A, TTC27, PGLS, TMEM14C, DAPK3, PSMA2, KCNMA1, DNAJB6, ALKAL2, CCDC85C, BCAR3, RNH1, PCID2, VGLL3, DYNC1LI1, FGF14-IT1, GADD45A,
ARL8A, DRD5, ARRDC4, FRMPD4, ANKRD30B, DDI1, CUL4B, MMP15, UBE2Q1, DNAJC13, LOC339803, LINC02905, LOC100506558, MIP, RFX2, DNAJC19, CX3CR1, SPEM2, ADGRB1, POLE4, SHISAL1, AP3D1, ALDH1A2, TMEM171, SBSPON,
DCAF4, GJA10, CCDC93, GNPDA1, IGLV9-49, PEX5L-AS2, CFAP184, LARP6, LINC00477, RAB3GAP1, CPNE7, TRAPPC2L, TBC1D2B, GDF5, ZNF804A, LOC100505622, ARNT2, GPRC5B, CCNA1, PPP4R2, HACD1, NALCN, HPS1, CYTH3, ZNF579,
PTPN1, NIPSNAP3A, MATN2, NUAK2, TRIM58, TSNARE1, VTN, SLC2A6, COPRS, ST6GALNAC5, GSTM5, RAB11FIP5, PLEKHH2, ANXA2P1, KCNA6, PAWR, SH3RF2, PTPN14, LINC00305, FOLR3, CALB2, RAB32, LOC100288911, UPK3B, TANC1,
OTUD7A, TRHR, BOK, INSYN1, PDLIM4, PLS3, EZR, ZDHHC8BP, USP54, ZNF23, TMEM37, ZNF641, AFAP1, ZNF853, GALNT18, NEK11, TMEM132D, RTN4, MZT2B, FGF2, ARPC5, CFAP20, TMEM132B, OR2B2, JUN,
ZC3H14, PHTF2, XPO6, C8orf76, BCAR1, DRC5, THBS3, DLG1, PHLPP2, STAMBP, PTK2, SIN3B, NSF, WDPCP, BIVM, BBS2, PSG9, CADM4, FERMT2, NRP2, SMCR8, AP2M1, TTLL2, RAB29, CASP12,
STRADA, ULK2, MVD, FANCB, CARNS1, CNKSR2, NACC2, ADAMTS3, WASHC5, LOC90784, TRAF3, VPS37A

Low expression (255):
UBE3C, GNPNAT1, THUMPD2, OGA, ACTR5, R3HCC1, ANKRD49, NAGA, H2BC1, DEPDC5, MAPK1, METTL25B, ADIPOQ, OGFOD3, PPIP5K1, TEDC2, TUBGCP6, AASDH, NABP2, ZNF507, CRKL, TEPSIN, BASP1-AS1, FIP1L1, MYOD1,
AGO4, ZBTB14, COQ10A, TMEM165, PUM3, C20orf144, TXLNGY, CAT, ANAPC16, CEP131, GNMT, ZNF436-AS1, BCKDHB, METTL18, PP14571, TRAK1, KLHL26, KLRD1, LPIN2, TADA2A, DEDD, ZNF221, FLNB-AS1, TRAPPC12, ARRDC3,
DUSP28, PPM1F, IFNK, PUM2, ASPDH, SFXN5, ZFYVE19, TBXAS1, ANKZF1, KRTCAP3, GC, STX6, CCS, CCNL1, CHIC2, PCAT4, NUDT22, SRSF8, CROCCP2, HMGA1P4, TMEM198B, GALT, OR10A3, ASXL2, NOA1,
PDK2, TAAR3P, RAB37, PHF5A, C3orf22, SIAH2, LMOD1, CHMP1B, ATP1A1-AS1, DTWD1, BCDIN3D, AQR, GCNT7, ARL3, MMD, GCLC, GALK2, HDAC1, FLJ13224, SF3B6, ZNF77, XPR1, TCAIM, PAX9, EIF3D,
KCNA5, GALNTL5, TUG1, PRSS54, MEF2D, FAM149B1, ISG20L2, DANCR, THYN1, IKZF4, CCT8L2, N4BP2, MARCHF9, SEMA4B, MATCAP1, GCAT, LMBR1L, SYNDIG1L, IRF3, CLSTN1, MRE11, L3MBTL4, CCNL2, KCNC2, LRFN3,
MST1L, ASB13, TUBGCP5, STK38L, FUOM, TBC1D8, THAP7, COP1, CASP9, KCNA2, EXOC1, CEP135, MIA2, BRD9, DNAI2, IP6K2, ABCA2, LOC100506469, KCNC3, JUNB, SUGT1P3, LOC100127974, GTPBP1, TOR1AIP1, PM20D1,
DNAH7, TTC32, AFG2B, DNAAF3, PRR34, CACNA2D4, TAB1, DCAF10, STAT5B, CDK5RAP3, INTS11, FER1L4, DPPA2, CHCHD10, OCEL1, EXD1, PGPEP1, PNP, LOC90834, YPEL4, DUSP13B, PPM1N, ADAM3A, RBM4B, TMEM87A,
SLC15A1, MEGF9, PPM1L, TRBC2, IDH1-AS1, NBN, TOR3A, OTOS, FOCAD, GORAB, WDR31, SPTSSA, ENGASE, CLIC6, MIDN, NECTIN3-AS1, TOP3B, GPN1, CTNNBIP1, CIDEB, GHDC, CHKA, HADHA, TRAF3IP2-AS1, COL23A1,
FSIP2, GK, VWA8, C5orf58, MAP3K9, ETV3, SLC19A2, TLR6, ZSCAN2, ZNF789, XRRA1, SMARCA2, IFT80, LMLN, BLOC1S1, SCARNA17, RBM4, RPP25L, ATAT1, ACOXL, TMEM205, GGTLC1, PLCH1, PRX, MMP7,
S100A1, CALML3, CD19, GSG1L, MLLT10, CYP4F8, PGD, FRMD8P1, LIME1, RASL11B, CAPNS2, ZNF57, CDR1, PPP1R1C, NMD3, ADNP2, DUSP12, CELA3A, RNF122, FANCC, ATPSCKMT, RAD21-AS1, HMG20A, TMPRSS11E, C12orf57,
GPR15, EPOR, GGT5, TPRG1L, DDX51
